# mitochondrial complex III deficiency nuclear type 6

Organism: Homo sapiens
Source: Rat Genome Database disease ontology annotations
Evidence codes: IAGP association of genotype and phenotype

A mitochondrial complex III deficiency characterized by onset in early childhood of episodic acute lactic acidosis, ketoacidosis, and insulin-responsive hyperglycemia, usually associated with infection and that has material basis in homozygous mutation in the CYC1 gene on chromosome 8q24.

Genes annotated directly (1):
- CYC1 (cytochrome c1): IAGP from ClinVar; IAGP from OMIM; IAGP from ClinVar PMID:25741868; 1 more

Identifier: DOID:0080115
Synonyms: CYC1-RELATED CONDITION; MC3DN6
Parent terms: is a mitochondrial complex III deficiency
